Organism: Homo sapiens
Source: Human Protein Atlas (part 1 of 2)

Genes (1039):
- ABCC3: (group enriched, 17.0 nCPM)
- ABHD15: (cell type enhanced, 13.8 nCPM)
- ABHD17A: (cell type enhanced, 95.9 nCPM)
- ABI3: (group enriched, 40.1 nCPM)
- ABRACL: (cell type enhanced, 44.5 nCPM)
- ACAP1: (cell type enriched, 131.3 nCPM)
- ACP5: (group enriched, 9.6 nCPM)
- ACSL5: (cell type enhanced, 49.9 nCPM)
- ADA: (cell type enhanced, 24.5 nCPM)
- ADA2: (group enriched, 69.5 nCPM)
- ADAD1 (adenosine deaminase domain containing 1): (cell type enhanced, 1.2 nCPM)
- ADAM8: (cell type enriched, 57.8 nCPM)
- ADCY7: (cell type enhanced, 143.7 nCPM)
- ADGRE1: (cell type enhanced, 9.0 nCPM)
- ADGRE2: (cell type enhanced, 43.5 nCPM)
- ADGRE3: (cell type enhanced, 8.0 nCPM)
- ADGRE5: (cell type enriched, 256.8 nCPM)
- ADGRG3: (cell type enhanced, 1.3 nCPM)
- ADGRG5: (group enriched, 88.4 nCPM)
- ADRB2: (cell type enhanced, 27.5 nCPM)
- AGTRAP: (cell type enhanced, 34.2 nCPM)
- AHNAK: (cell type enhanced, 254.5 nCPM)
- AIF1: (group enriched, 35.0 nCPM)
- AKNA: (cell type enhanced, 305.5 nCPM)
- ALOX5AP: (group enriched, 85.5 nCPM)
- ANKRD44: (cell type enhanced, 1308.7 nCPM)
- ANO9: (cell type enriched, 19.2 nCPM)
- ANTXR2: (cell type enhanced, 210.8 nCPM)
- ANXA1: (group enriched, 226.5 nCPM)
- AOAH: (group enriched, 1282.1 nCPM)
- APOBEC3A (apolipoprotein B mRNA editing enzyme catalytic subunit 3A): (group enriched, 9.8 nCPM)
- APOBEC3C: (cell type enriched, 53.4 nCPM)
- APOBEC3D: (cell type enriched, 28.3 nCPM)
- APOBEC3F: (cell type enhanced, 18.1 nCPM)
- APOBEC3G: (cell type enriched, 72.7 nCPM)
- APOBEC3H: (cell type enriched, 6.0 nCPM)
- APOBR: (group enriched, 26.8 nCPM)
- APOL1: (group enriched, 8.8 nCPM)
- APOL3: (group enriched, 46.4 nCPM)
- APOL6: (cell type enhanced, 102.7 nCPM)
- AQP3: (group enriched, 21.1 nCPM)
- AREG: (cell type enriched, 41.6 nCPM)
- ARF6: (cell type enhanced, 69.4 nCPM)
- ARHGAP11A: (cell type enhanced, 6.7 nCPM)
- ARHGAP15: (group enriched, 2114.7 nCPM)
- ARHGAP25: (group enriched, 290.9 nCPM)
- ARHGAP30 (Rho GTPase activating protein 30): (group enriched, 136.4 nCPM)
- ARHGAP4: (group enriched, 31.5 nCPM)
- ARHGAP45: (group enriched, 106.4 nCPM)
- ARHGAP9: (group enriched, 57.5 nCPM)
- ARHGDIB: (group enriched, 206.7 nCPM)
- ARHGEF1: (cell type enhanced, 166.3 nCPM)
- ARHGEF18: (cell type enhanced, 135.0 nCPM)
- ARHGEF19: (cell type enhanced, 5.6 nCPM)
- ARID5A: (group enriched, 43.1 nCPM)
- ARL4C: (cell type enhanced, 245.6 nCPM)
- ARPC1B: (group enriched, 185.5 nCPM)
- ARRDC2: (cell type enhanced, 31.6 nCPM)
- ARRDC5: (group enriched, 23.1 nCPM)
- ASCL2: (group enriched, 9.8 nCPM)
- ASF1B: (cell type enhanced, 2.3 nCPM)
- ASTL: (cell type enriched, 12.7 nCPM)
- ATP2A3: (cell type enhanced, 91.1 nCPM)
- B2M: (cell type enhanced, 2950.5 nCPM)
- B3GNT8 (UDP-GlcNAc:betaGal beta-1,3-N-acetylglucosaminyltransferase 8): (cell type enhanced, 1.2 nCPM)
- B4GALT1: (cell type enhanced, 137.7 nCPM)
- BANK1: (cell type enhanced, 90.2 nCPM)
- BATF (basic leucine zipper ATF-like transcription factor): (cell type enriched, 29.2 nCPM)
- BAZ1A: (cell type enhanced, 228.2 nCPM)
- BCL11B: (cell type enhanced, 662.6 nCPM)
- BCL2: (cell type enhanced, 1345.4 nCPM)
- BCL2A1: (cell type enriched, 37.5 nCPM)
- BCL3: (cell type enhanced, 9.4 nCPM)
- BFSP2: (cell type enhanced, 5.4 nCPM)
- BIN2: (group enriched, 201.4 nCPM)
- BIRC3 (baculoviral IAP repeat containing 3): (cell type enhanced, 63.1 nCPM)
- BLK: (cell type enriched, 32.4 nCPM)
- BST2: (cell type enhanced, 71.9 nCPM)
- BTG1: (cell type enhanced, 329.1 nCPM)
- BTLA: (cell type enriched, 16.7 nCPM)
- BTN3A1: (cell type enriched, 54.4 nCPM)
- BTN3A2: (cell type enhanced, 92.1 nCPM)
- BTN3A3: (cell type enhanced, 28.8 nCPM)
- BUB1: (cell type enhanced, 3.4 nCPM)
- C11orf21: (cell type enriched, 27.3 nCPM)
- C13orf46: (cell type enhanced, 4.1 nCPM)
- C16orf54: (cell type enriched, 34.1 nCPM)
- C19orf38: (cell type enhanced, 7.4 nCPM)
- C19orf84: (cell type enriched, 2.8 nCPM)
- C1orf162: (cell type enhanced, 30.4 nCPM)
- C5orf58: (cell type enhanced, 2.4 nCPM)
- CA6: (cell type enriched, 3.1 nCPM)
- CALHM2: (cell type enhanced, 15.2 nCPM)
- CAPG: (cell type enhanced, 19.0 nCPM)
- CAPN12: (cell type enhanced, 18.8 nCPM)
- CARD11: (group enriched, 498.3 nCPM)
- CARD16: (group enriched, 23.0 nCPM)
- CARD8: (group enriched, 155.3 nCPM)
- CASP1: (group enriched, 43.0 nCPM)
- CASP10: (group enriched, 55.1 nCPM)
- CASP4: (group enriched, 77.8 nCPM)
- CASP5: (group enriched, 5.2 nCPM)
- CASP7: (group enriched, 28.8 nCPM)
- CASP8: (group enriched, 145.9 nCPM)
- CASS4: (group enriched, 31.5 nCPM)
- CATSPER1: (cell type enhanced, 1.1 nCPM)
- CATSPERB: (group enriched, 79.5 nCPM)
- CBLB: (cell type enhanced, 1170.7 nCPM)
- CCDC102A: (cell type enhanced, 8.8 nCPM)
- CCDC69: (cell type enhanced, 97.4 nCPM)
- CCDC88B: (cell type enhanced, 52.7 nCPM)
- CCDC88C (coiled-coil and HOOK domain protein 88C): (cell type enhanced, 315.7 nCPM)
- CCL20: (group enriched, 3.0 nCPM)
- CCL28: (cell type enhanced, 13.5 nCPM)
- CCL3: (group enriched, 43.7 nCPM)
- CCL4: (cell type enriched, 286.2 nCPM)
- CCL4L2: (group enriched, 28.9 nCPM)
- CCL5: (cell type enriched, 573.9 nCPM)
- CCM2: (cell type enhanced, 303.0 nCPM)
- CCND3: (cell type enhanced, 757.6 nCPM)
- CCR2: (cell type enriched, 30.3 nCPM)
- CCR4: (cell type enriched, 2.9 nCPM)
- CCR5: (cell type enriched, 26.6 nCPM)
- CCR6: (cell type enhanced, 26.4 nCPM)
- CCR7: (cell type enriched, 12.9 nCPM)
- CD101: (cell type enhanced, 18.6 nCPM)
- CD160 (CD160 molecule): (cell type enriched, 30.0 nCPM)
- CD180: (group enriched, 5.4 nCPM)
- CD19: (cell type enhanced, 1.3 nCPM)
- CD1C: (cell type enriched, 2.5 nCPM)
- CD1D: (group enriched, 4.4 nCPM)
- CD2: (cell type enriched, 345.7 nCPM)
- CD200R1: (cell type enhanced, 35.9 nCPM)
- CD226: (cell type enhanced, 317.1 nCPM)
- CD244: (cell type enriched, 62.6 nCPM)
- CD247: (cell type enriched, 1073.1 nCPM)
- CD27: (cell type enriched, 37.0 nCPM)
- CD28: (cell type enriched, 55.4 nCPM)
- CD300A: (group enriched, 75.1 nCPM)
- CD300C: (group enriched, 3.4 nCPM)
- CD300E: (cell type enriched, 20.6 nCPM)
- CD300H: (cell type enriched, 2.8 nCPM)
- CD300LB: (cell type enriched, 6.1 nCPM)
- CD37: (group enriched, 131.2 nCPM)
- CD38: (group enriched, 63.7 nCPM)
- CD3D: (cell type enriched, 121.3 nCPM)
- CD3E (CD3 epsilon subunit of T-cell receptor complex): (cell type enriched, 199.2 nCPM)
- CD3G: (cell type enriched, 168.1 nCPM)
- CD40LG: (cell type enriched, 19.1 nCPM)
- CD44: (cell type enhanced, 474.2 nCPM)
- CD48: (cell type enriched, 159.4 nCPM)
- CD5: (cell type enriched, 34.2 nCPM)
- CD52: (cell type enriched, 85.1 nCPM)
- CD53: (group enriched, 382.3 nCPM)
- CD55: (cell type enhanced, 199.0 nCPM)
- CD58: (cell type enhanced, 127.8 nCPM)
- CD6: (cell type enriched, 129.7 nCPM)
- CD69: (group enriched, 405.6 nCPM)
- CD7: (cell type enriched, 196.4 nCPM)
- CD70: (cell type enriched, 11.6 nCPM)
- CD79A: (cell type enriched, 9.4 nCPM)
- CD79B: (group enriched, 18.7 nCPM)
- CD83: (group enriched, 73.6 nCPM)
- CD84: (group enriched, 62.6 nCPM)
- CD8A: (cell type enriched, 170.6 nCPM)
- CD8B: (cell type enriched, 126.3 nCPM)
- CD93: (group enriched, 9.8 nCPM)
- CD96: (cell type enriched, 573.6 nCPM)
- CD99 (CD99 molecule (Xg blood group)): (cell type enhanced, 5.7 nCPM)
- CDC14A: (cell type enhanced, 300.3 nCPM)
- CDC42BPG (CDC42 binding protein kinase gamma): (group enriched, 2.7 nCPM)
- CDC42EP3: (cell type enhanced, 104.4 nCPM)
- CDC42SE2: (cell type enhanced, 937.8 nCPM)
- CDK1: (group enriched, 1.5 nCPM)
- CDKN2A (cyclin dependent kinase inhibitor 2A): (group enriched, 20.2 nCPM)
- CEACAM21: (group enriched, 66.0 nCPM)
- CEACAM3: (cell type enriched, 1.6 nCPM)
- CEMIP2 (cell migration inducing hyaluronidase 2): (cell type enhanced, 411.2 nCPM)
- CENPF (centromere protein F): (cell type enhanced, 6.3 nCPM)
- CENPK: (cell type enhanced, 40.9 nCPM)
- CFD: (group enriched, 12.4 nCPM)
- CFP (complement factor properdin): (cell type enriched, 16.4 nCPM)
- CGAS: (cell type enhanced, 57.5 nCPM)
- CHI3L2: (group enriched, 5.1 nCPM)
- CHST14: (group enriched, 3.9 nCPM)
- CIDEB: (cell type enhanced, 7.6 nCPM)
- CIMAP2: (cell type enhanced, 6.1 nCPM)
- CISH: (cell type enriched, 46.3 nCPM)
- CKLF: (cell type enhanced, 171.0 nCPM)
- CLEC10A: (cell type enriched, 4.0 nCPM)
- CLEC12A (C-type lectin domain family 12 member A): (cell type enriched, 91.0 nCPM)
- CLEC12B: (cell type enhanced, 2.0 nCPM)
- CLEC1B (C-type lectin domain family 1 member B): (cell type enhanced, 1.7 nCPM)
- CLEC2B: (group enriched, 238.8 nCPM)
- CLEC2D: (group enriched, 592.4 nCPM)
- CLEC4E: (cell type enhanced, 3.9 nCPM)
- CLEC4F: (cell type enriched, 4.1 nCPM)
- CLIC1: (group enriched, 101.2 nCPM)
- CLIC3: (cell type enriched, 50.5 nCPM)
- CLNK: (cell type enhanced, 15.9 nCPM)
- CMTM3: (cell type enhanced, 41.6 nCPM)
- CMTM7: (group enriched, 122.5 nCPM)
- CNN2 (calponin 2): (group enriched, 55.9 nCPM)
- CNOT6L: (cell type enhanced, 725.2 nCPM)
- CNPY3 (canopy FGF signaling regulator 3): (group enriched, 49.1 nCPM)
- CNR2: (cell type enriched, 8.8 nCPM)
- CORO1A: (group enriched, 151.3 nCPM)
- COTL1: (cell type enhanced, 219.6 nCPM)
- CPA3 (carboxypeptidase A3): (cell type enhanced, 1.7 nCPM)
- CR1: (cell type enhanced, 12.1 nCPM)
- CRACR2A: (cell type enhanced, 81.9 nCPM)
- CRYBG1: (group enriched, 200.3 nCPM)
- CRYBG2: (cell type enriched, 5.8 nCPM)
- CSF2RB: (group enriched, 5.2 nCPM)
- CSK: (cell type enhanced, 105.1 nCPM)
- CST7: (cell type enriched, 192.1 nCPM)
- CSTA: (group enriched, 2.7 nCPM)
- CTAG2: (cell type enhanced, 3.6 nCPM)
- CTLA4: (cell type enhanced, 3.9 nCPM)
- CTSC (cathepsin C): (group enriched, 161.8 nCPM)
- CTSS: (group enriched, 207.2 nCPM)
- CTSW: (cell type enriched, 186.8 nCPM)
- CXCR1: (cell type enriched, 2.5 nCPM)
- CXCR2: (group enriched, 4.5 nCPM)
- CXCR3 (C-X-C motif chemokine receptor 3): (cell type enriched, 32.4 nCPM)
- CXCR4: (cell type enriched, 200.7 nCPM)
- CXCR5: (cell type enriched, 2.9 nCPM)
- CXCR6: (cell type enriched, 34.4 nCPM)
- CXorf58: (cell type enhanced, 8.1 nCPM)
- CYBA: (group enriched, 348.4 nCPM)
- CYP4F22 (cytochrome P450 family 4 subfamily F member 22): (cell type enriched, 8.4 nCPM)
- CYTH1: (cell type enhanced, 589.2 nCPM)
- CYTH4: (group enriched, 75.8 nCPM)
- CYTIP: (cell type enriched, 464.4 nCPM)
- DAPP1: (group enriched, 36.0 nCPM)
- DDAH2: (group enriched, 17.9 nCPM)
- DDB2: (cell type enhanced, 58.9 nCPM)
- DDX60L (DExD/H-box 60 like): (cell type enhanced, 116.7 nCPM)
- DEF6: (group enriched, 99.0 nCPM)
- DENND1C: (group enriched, 58.8 nCPM)
- DENND2D: (cell type enriched, 96.6 nCPM)
- DGKA: (cell type enhanced, 68.3 nCPM)
- DGKK: (cell type enhanced, 10.1 nCPM)
- DHRS3: (group enriched, 72.0 nCPM)
- DIAPH1: (cell type enhanced, 378.3 nCPM)
- DNAJB1: (cell type enhanced, 169.1 nCPM)
- DOCK11: (cell type enhanced, 383.8 nCPM)
- DOCK2 (dedicator of cytokinesis 2): (group enriched, 741.9 nCPM)
- DOCK8: (group enriched, 910.6 nCPM)
- DOK2: (cell type enriched, 59.6 nCPM)
- DPEP2 (dipeptidase 2): (group enriched, 37.5 nCPM)
- DPP4: (cell type enhanced, 104.6 nCPM)
- DTX3L: (cell type enhanced, 40.2 nCPM)
- DUSP2: (cell type enriched, 153.8 nCPM)
- E2F2: (cell type enhanced, 2.9 nCPM)
- EDARADD (EDAR associated via death domain): (cell type enriched, 22.2 nCPM)
- EEF1A1: (cell type enhanced, 147.7 nCPM)
- EFNA4: (cell type enhanced, 3.4 nCPM)
- EHBP1L1: (group enriched, 78.4 nCPM)
- EHD1: (cell type enhanced, 56.0 nCPM)
- ELF1: (cell type enhanced, 531.2 nCPM)
- ELF4: (group enriched, 41.9 nCPM)
- ELK3: (group enriched, 50.5 nCPM)
- EMB: (cell type enhanced, 546.8 nCPM)
- EMILIN2: (group enriched, 50.7 nCPM)
- EML4: (cell type enhanced, 709.2 nCPM)
- EMP3: (cell type enhanced, 161.1 nCPM)
- ENSG00000258989: (cell type enhanced, 4.3 nCPM)
- ENSG00000273047: (cell type enhanced, 3.0 nCPM)
- EOMES: (group enriched, 39.8 nCPM)
- EPHA1: (cell type enhanced, 7.9 nCPM)
- EPSTI1: (group enriched, 80.2 nCPM)
- ERAP2: (cell type enhanced, 131.8 nCPM)
- EREG: (group enriched, 21.9 nCPM)
- ERFL: (cell type enhanced, 4.2 nCPM)
- ERN1: (cell type enriched, 165.2 nCPM)
- ERP27: (group enriched, 20.7 nCPM)
- ESM1: (group enriched, 3.0 nCPM)
- ETS1: (group enriched, 767.2 nCPM)
- EVI2B: (group enriched, 58.6 nCPM)
- EZR: (group enriched, 200.5 nCPM)
- F2R: (cell type enhanced, 56.1 nCPM)
- F2RL2: (group enriched, 3.3 nCPM)
- FAM110A (family with sequence similarity 110 member A): (cell type enhanced, 23.7 nCPM)
- FAM111A: (cell type enhanced, 63.0 nCPM)
- FAM111B: (cell type enhanced, 1.3 nCPM)
- FAM117A: (cell type enhanced, 120.9 nCPM)
- FAM78A: (group enriched, 51.1 nCPM)
- FANCD2: (cell type enhanced, 15.7 nCPM)
- FAS: (group enriched, 33.9 nCPM)
- FASLG (Fas ligand): (cell type enriched, 39.1 nCPM)
- FBP1: (cell type enhanced, 9.2 nCPM)
- FCAR: (group enriched, 6.8 nCPM)
- FCER1A: (group enriched, 3.8 nCPM)
- FCER1G: (group enriched, 60.9 nCPM)
- FCER2 (Fc epsilon receptor II): (cell type enriched, 2.7 nCPM)
- FCGR2A (Fc gamma receptor IIa): (group enriched, 22.1 nCPM)
- FCGR2B: (cell type enhanced, 3.7 nCPM)
- FCGR2C: (group enriched, 23.4 nCPM)
- FCGR3A: (group enriched, 6.6 nCPM)
- FCGR3B: (group enriched, 2.6 nCPM)
- FCMR: (cell type enriched, 71.3 nCPM)
- FCN1: (cell type enriched, 101.1 nCPM)
- FCRL1: (cell type enriched, 24.3 nCPM)
- FCRL2: (cell type enriched, 9.0 nCPM)
- FCRL3: (cell type enriched, 33.2 nCPM)
- FCRL5: (cell type enriched, 6.0 nCPM)
- FCRL6: (cell type enriched, 90.1 nCPM)
- FCRLA: (group enriched, 1.7 nCPM)
- FERMT3: (group enriched, 49.5 nCPM)
- FGD3: (group enriched, 187.7 nCPM)
- FGFBP2 (fibroblast growth factor binding protein 2): (cell type enriched, 65.7 nCPM)
- FGL2: (group enriched, 48.1 nCPM)
- FGR: (group enriched, 85.8 nCPM)
- FKBP11: (cell type enhanced, 27.1 nCPM)
- FKBP5: (cell type enhanced, 366.8 nCPM)
- FLI1: (group enriched, 457.3 nCPM)
- FLT3LG: (cell type enriched, 9.9 nCPM)
- FMNL1: (group enriched, 150.1 nCPM)
- FOSL2: (group enriched, 115.9 nCPM)
- FOXP3: (cell type enhanced, 1.1 nCPM)
- FUT7: (cell type enriched, 2.7 nCPM)
- FXYD5: (group enriched, 105.3 nCPM)
- FYB1: (group enriched, 822.9 nCPM)
- FYCO1: (cell type enhanced, 54.0 nCPM)
- GAB3: (group enriched, 126.1 nCPM)
- GALM: (cell type enhanced, 78.0 nCPM)
- GALNT3: (cell type enhanced, 72.5 nCPM)
- GALNT6: (cell type enhanced, 30.6 nCPM)
- GATA3: (group enriched, 54.9 nCPM)
- GATAD2A: (cell type enhanced, 195.3 nCPM)
- GBP1: (cell type enhanced, 25.6 nCPM)
- GBP2: (group enriched, 127.8 nCPM)
- GBP3: (cell type enhanced, 39.3 nCPM)
- GBP5 (guanylate binding protein 5): (cell type enriched, 74.9 nCPM)
- GCH1: (cell type enhanced, 80.0 nCPM)
- GCHFR: (cell type enhanced, 19.5 nCPM)
- GCSAM: (group enriched, 3.2 nCPM)
- GFI1: (cell type enriched, 25.3 nCPM)
- GIMAP1: (group enriched, 50.2 nCPM)
- GIMAP2: (group enriched, 43.1 nCPM)
- GIMAP4: (group enriched, 74.5 nCPM)
- GIMAP5: (group enriched, 64.7 nCPM)
- GIMAP6: (group enriched, 28.6 nCPM)
- GIMAP7: (group enriched, 169.4 nCPM)
- GIMAP8: (group enriched, 37.6 nCPM)
- GLIPR1: (cell type enhanced, 85.8 nCPM)
- GLIPR2: (cell type enhanced, 69.1 nCPM)
- GMFG: (cell type enhanced, 78.0 nCPM)
- GMIP: (cell type enhanced, 31.7 nCPM)
- GML: (cell type enhanced, 10.5 nCPM)
- GNG2: (cell type enhanced, 713.1 nCPM)
- GNGT2: (cell type enhanced, 6.9 nCPM)
- GNLY: (cell type enriched, 659.9 nCPM)
- GPBAR1: (cell type enriched, 5.6 nCPM)
- GPR132 (G protein-coupled receptor 132): (group enriched, 32.1 nCPM)
- GPR141: (group enriched, 1.5 nCPM)
- GPR171: (cell type enriched, 47.8 nCPM)
- GPR174: (cell type enriched, 204.7 nCPM)
- GPR18: (cell type enhanced, 13.7 nCPM)
- GPR183: (group enriched, 58.1 nCPM)
- GPR55: (cell type enhanced, 5.0 nCPM)
- GPR65: (group enriched, 99.0 nCPM)
- GPR68: (cell type enhanced, 29.0 nCPM)
- GPRIN3: (cell type enhanced, 351.6 nCPM)
- GPSM3: (group enriched, 116.3 nCPM)
- GRAP: (group enriched, 9.1 nCPM)
- GRAP2 (GRB2 related adaptor protein 2): (cell type enriched, 471.9 nCPM)
- GRK2 (G protein-coupled receptor kinase 2): (cell type enhanced, 131.5 nCPM)
- GRK6: (cell type enhanced, 44.9 nCPM)
- GSDMD: (group enriched, 34.7 nCPM)
- GYPC (glycophorin C (Gerbich blood group)): (cell type enhanced, 65.8 nCPM)
- GZMA: (cell type enriched, 268.6 nCPM)
- GZMB: (cell type enriched, 86.6 nCPM)
- GZMH: (cell type enriched, 133.6 nCPM)
- GZMK: (cell type enriched, 167.1 nCPM)
- GZMM: (cell type enriched, 92.4 nCPM)
- H1-3: (group enriched, 24.8 nCPM)
- H1-4: (cell type enhanced, 22.4 nCPM)
- H2AC11: (group enriched, 2.5 nCPM)
- H2AC17: (group enriched, 2.4 nCPM)
- H2AC6: (cell type enhanced, 179.7 nCPM)
- H2BC11: (group enriched, 9.8 nCPM)
- H2BC8: (group enriched, 6.9 nCPM)
- H2BC9: (group enriched, 4.5 nCPM)
- H2BK1: (cell type enhanced, 1.0 nCPM)
- H3-3A: (cell type enhanced, 68.8 nCPM)
- H3C10: (group enriched, 2.0 nCPM)
- H3C4: (group enriched, 1.9 nCPM)
- H3C6 (H3 clustered histone 6): (cell type enhanced, 2.0 nCPM)
- HACD4: (cell type enhanced, 50.1 nCPM)
- HAL: (cell type enhanced, 2.7 nCPM)
- HCK (HCK proto-oncogene, Src family tyrosine kinase): (group enriched, 89.3 nCPM)
- HCLS1: (group enriched, 158.3 nCPM)
- HCST: (cell type enriched, 211.4 nCPM)
- HECA: (cell type enhanced, 158.0 nCPM)
- HELB (DNA helicase B): (cell type enhanced, 162.0 nCPM)
- HELZ2: (cell type enhanced, 14.2 nCPM)
- HK3: (cell type enriched, 14.4 nCPM)
- HLA-A: (cell type enhanced, 779.7 nCPM)
- HLA-B (major histocompatibility complex, class I, B): (group enriched, 1130.2 nCPM)
- HLA-C: (cell type enhanced, 747.9 nCPM)
- HLA-DPB1: (group enriched, 90.2 nCPM)
- HLA-DQB1: (group enriched, 37.8 nCPM)
- HLA-DQB2: (group enriched, 1.3 nCPM)
- HLA-E: (cell type enhanced, 507.1 nCPM)
- HLA-F: (cell type enhanced, 139.3 nCPM)
- HMOX1: (group enriched, 30.1 nCPM)
- HOXB2: (cell type enhanced, 15.2 nCPM)
- HSH2D: (cell type enriched, 68.1 nCPM)
- HSPA6: (group enriched, 23.2 nCPM)
- ICAM3: (cell type enriched, 61.6 nCPM)
- ICAM4: (cell type enhanced, 1.8 nCPM)
- ICOS: (cell type enriched, 86.4 nCPM)
- IDO1: (cell type enhanced, 3.0 nCPM)
- IER5: (cell type enhanced, 35.1 nCPM)
- IFI16: (cell type enhanced, 347.8 nCPM)
- IFI30: (group enriched, 88.4 nCPM)
- IFITM2: (group enriched, 341.7 nCPM)
- IFNG: (cell type enriched, 37.1 nCPM)
- IFNL1: (cell type enriched, 4.5 nCPM)
- IGFLR1: (group enriched, 22.8 nCPM)
- IGHA1: (cell type enriched, 25.4 nCPM)
- IGHD: (cell type enriched, 6.4 nCPM)
- IGHG1: (cell type enriched, 12.0 nCPM)
- IGHG2 (immunoglobulin heavy constant gamma 2 (G2m marker)): (cell type enriched, 4.6 nCPM)
- IGHG3 (immunoglobulin heavy constant gamma 3 (G3m marker)): (cell type enriched, 5.3 nCPM)
- IGHM (immunoglobulin heavy constant mu): (cell type enriched, 69.0 nCPM)
- IGKC: (cell type enriched, 1.2 nCPM)
- IGLC2: (cell type enriched, 23.8 nCPM)
- IGLC3 (immunoglobulin lambda constant 3 (Kern-Oz+ marker)): (cell type enriched, 24.5 nCPM)
- IGLL5: (cell type enriched, 34.2 nCPM)
- IKBKE: (cell type enhanced, 25.0 nCPM)
- IKZF1: (group enriched, 1007.4 nCPM)
- IKZF3: (cell type enriched, 417.8 nCPM)
- IL10RA: (group enriched, 186.8 nCPM)
- IL12RB1: (group enriched, 21.0 nCPM)
- IL15 (interleukin 15): (cell type enhanced, 56.1 nCPM)
- IL15RA (interleukin 15 receptor subunit alpha): (group enriched, 26.0 nCPM)
- IL18R1: (group enriched, 89.8 nCPM)
- IL18RAP: (cell type enriched, 86.5 nCPM)
- IL1B: (group enriched, 6.9 nCPM)
- IL1R2: (cell type enriched, 7.4 nCPM)
- IL1RN: (cell type enriched, 2.0 nCPM)
- IL2: (cell type enriched, 5.8 nCPM)
- IL21R: (cell type enriched, 66.8 nCPM)
- IL23R: (cell type enriched, 7.3 nCPM)
- IL24: (cell type enriched, 2.4 nCPM)
- IL27RA: (cell type enhanced, 44.5 nCPM)
- IL2RA: (cell type enriched, 13.1 nCPM)
- IL2RB: (cell type enriched, 108.2 nCPM)
- IL2RG: (cell type enriched, 11.7 nCPM)
- IL32: (cell type enriched, 288.4 nCPM)
- IL7R: (cell type enriched, 454.7 nCPM)
- INPP5D: (cell type enhanced, 431.0 nCPM)
- INSL3: (cell type enhanced, 1.2 nCPM)
- IQGAP2: (group enriched, 868.1 nCPM)
- IRAK4: (cell type enhanced, 76.7 nCPM)
- IRF1: (group enriched, 119.4 nCPM)
- IRF4 (interferon regulatory factor 4): (cell type enriched, 30.2 nCPM)
- IRF7: (cell type enhanced, 19.4 nCPM)
- IRGM: (group enriched, 13.5 nCPM)
- ISG20: (group enriched, 68.1 nCPM)
- ITGA4: (cell type enriched, 647.9 nCPM)
- ITGA5: (group enriched, 37.8 nCPM)
- ITGAD: (group enriched, 3.8 nCPM)
- ITGAE: (cell type enhanced, 73.4 nCPM)
- ITGAL: (cell type enriched, 391.4 nCPM)
- ITGB2: (group enriched, 200.1 nCPM)
- ITGB7: (cell type enriched, 38.1 nCPM)
- ITK: (cell type enriched, 398.8 nCPM)
- ITPR3: (group enriched, 41.8 nCPM)
- ITPRIP: (group enriched, 38.6 nCPM)
- ITPRIPL1: (group enriched, 12.8 nCPM)
- JAK3: (group enriched, 70.3 nCPM)
- JAML: (cell type enriched, 106.2 nCPM)
- JCHAIN (joining chain of multimeric IgA and IgM): (cell type enriched, 17.5 nCPM)
- KCNA3: (cell type enhanced, 6.2 nCPM)
- KCNE3: (group enriched, 7.2 nCPM)
- KCNK5: (cell type enhanced, 1.7 nCPM)
- KCNN4: (cell type enhanced, 9.5 nCPM)
- KIAA0040: (cell type enhanced, 42.3 nCPM)
- KIR2DL4: (cell type enriched, 3.4 nCPM)
- KIR2DS4: (cell type enriched, 4.9 nCPM)
- KIR3DL1: (cell type enriched, 9.0 nCPM)
- KIR3DL2: (cell type enriched, 3.6 nCPM)
- KLF2: (cell type enhanced, 174.5 nCPM)
- KLHDC7B: (cell type enriched, 2.3 nCPM)
- KLHL6: (group enriched, 48.8 nCPM)
- KLRB1 (killer cell lectin like receptor B1): (cell type enriched, 124.5 nCPM)
- KLRC1: (cell type enriched, 107.2 nCPM)
- KLRC2: (group enriched, 49.4 nCPM)
- KLRC3 (killer cell lectin like receptor C3): (cell type enhanced, 52.4 nCPM)
- KLRC4: (cell type enriched, 82.9 nCPM)
- KLRD1: (cell type enhanced, 344.5 nCPM)
- KLRF1: (cell type enriched, 194.9 nCPM)
- KLRG1: (cell type enhanced, 109.4 nCPM)
- KLRK1: (cell type enriched, 279.1 nCPM)
- KRT72: (cell type enriched, 3.8 nCPM)
- KRT73: (cell type enriched, 1.7 nCPM)
- KYNU: (group enriched, 143.9 nCPM)
- LAG3: (cell type enriched, 37.5 nCPM)
- LAIR1: (group enriched, 39.5 nCPM)
- LAIR2 (leukocyte associated immunoglobulin like receptor 2): (cell type enhanced, 5.8 nCPM)
- LAPTM5: (group enriched, 227.8 nCPM)
- LAT: (cell type enriched, 75.1 nCPM)
- LAX1: (cell type enriched, 25.8 nCPM)
- LBH: (group enriched, 140.6 nCPM)
- LCK: (cell type enriched, 205.3 nCPM)
- LCN10: (group enriched, 1.5 nCPM)
- LCP1: (cell type enriched, 549.0 nCPM)
- LCP2 (lymphocyte cytosolic protein 2): (group enriched, 291.8 nCPM)
- LEPROTL1: (cell type enhanced, 162.3 nCPM)
- LFNG: (group enriched, 55.3 nCPM)
- LGALS2: (cell type enhanced, 2.4 nCPM)
- LGALS9: (cell type enhanced, 20.5 nCPM)
- LGALS9C: (group enriched, 2.7 nCPM)
- LILRA1: (group enriched, 9.5 nCPM)
- LILRA5: (cell type enriched, 11.9 nCPM)
- LILRA6: (cell type enriched, 7.3 nCPM)
- LILRB1: (group enriched, 44.3 nCPM)

Gene class: Elevated expression in leukocyte (brain cell type)
